# monoatomic cation channel activity

Organism: Homo sapiens
Source: Harmonizome dataset GO Molecular Function Annotations 2025
Set type: molecular function
Association: gene-molecular function associations from curated gene annotations
Measurement: association by literature curation

Genes (125):
CACNA1D, PSEN1, ORAI1, TRPC6, SLC24A4, TMEM38A, CALHM4, GHITM, HVCN1, PKDREJ, MINDY4, PANX3, SLC24A5, KCNK17, TRPV6, MCOLN1, UNC80, CALHM5, CALHM3, TMC2, TRPM5, KCNK9, KCNJ1, PANX1, TMEM150C,
ASIC3, CALHM6, TMCO1, TMEM63A, CUL5, TMEM175, KCNQ4, SLC24A1, TRPM2, HCN1, TRPM3, ABCC8, STING1, RYR1, ATP5MC1, SCNN1G, GRINA, TMEM63B, KCNK4, CACNB2, GPRIN1, KCNQ2, PKD1L3, TRPM4, PKD1L1,
P2RX1, TMBIM6, PKD1, TRPV2, KCNK13, FAIM2, SEC61A1, TRPC7, TRPC5, KCNA2, SLC4A11, SCNN1A, TRPM1, CACNA1E, KCNK6, TMBIM4, SLC6A4, TRPC3, TRPM8, TMC1, GRIN3B, TRPC4, TMBIM1, KCNK16, KCNK7,
OTOP2, KCNK10, MCU, KCNK3, ZACN, KCNU1, NALCN, NOX5, GRIA2, PKD2L1, MCOLN3, ABCC9, OTOP1, MCOLN2, ANO9, CALHM1, TMEM63C, KCNC4, RYR2, TRPV4, SCNN1B, CHRFAM7A, BEST2, KCNQ3, SLC24A3,
P2RX7, KCNN4, TRPM7, PKD2L2, TRPV5, OTOP3, PRKD2, TRPM6, TRPV1, TPCN2, PKD1L2, TRPA1, PIEZO1, SCN7A, KCNK1, TRPC4AP, KCNK12, TMEM38B, PIEZO2, TRPV3, TMEM109, CALHM2, KCNK5, SCNN1D, TRPC1

Link: http://amigo.geneontology.org/amigo/term/GO:0005261
